periventricular stratum of Dg
Mus musculus (genes given as human orthologs), Harmonizome dataset Allen Brain Atlas Adult Mouse Brain Tissue Gene Expression Profiles

Set type: tissue
Association: gene-tissue associations by differential expression of gene across tissues
Measurement: gene expression by in situ hybridization

High expression (345):
APOBEC4, ZNF667, UPK3BL1, IL36R, HNRNPH3, ERGIC2, SYT6, PHKA1, TEX56P, ZC3H12D, MIEF2, GBGT1, SERPINA7, PHETA2, CCNA2, CHLSN, FMO5, SELENBP1, RGS20, SNX31, FRMD8, SNIP1, PTCHD3, PSMB11, RAB31,
ARHGAP23, RGS2, EBNA1BP2, SLC40A1, EXOSC6, RPS6KA2, MYO1A, DOCK2, ITGA5, KCNJ2, CD209, IKZF2, TAC3, IL36A, B9D1, AR, AUNIP, C3orf70, GOLGA7, USF3, PDYN, CIDEC, DZIP1L, LOC101929327, EZR,
PABPC4L, SEMA4D, OPRK1, CFD, MSRB3, ALG10, ECEL1, OSCP1, LHFPL4, SH3GL3, RAD51D, GPX1, SLC16A8, TMEM256, RIC8B, RBM12, ARX, CLIC3, CHRNG, H1-6, FYB2, DOCK10, SRSF7, RBM27, SPG21,
RRM2, OR51A7, SLC44A1, CA13, PHC1, RNASET2, DLX6, TXNDC2, VAMP7, PHF14, PRKAR2B, TCP11X2, TMEM86A, CHD9, MOXD1, ZBTB14, TRIM55, GAMT, CFAP126, SESN2, ANKUB1, FKBP10, SCN5A, ANKRD45, NPL,
CPNE5, POLL, GPR6, FAM151B, PEX7, STK26, BCL11B, TTC21A, CLEC4D, GNAL, STRN, TRIM72, OR6A2, ADCY5, TRIM59, NAA30, SOFU1, DRD1, ZSWIM5, TMEFF2, POLR3B, IL17RE, CDC42EP3, RASD2, TSPOAP1,
TAB3, HACL1, LPO, SYCE1, GPRIN3, DCUN1D3, WFS1, CEL, TIFA, TAF1A, TENT2, HTR1B, RGS9, CACNA2D3, GNAI2, ZSWIM6, SMAD4, SPATA19, SGK1, MAN1A1, GPR83, GNA12, GALNT6, BUB1B, SPOCK3,
ADORA2A, SPAG16, PRLR, SESN3, PPAN, TOMM70, CHMP1B, RTL1, CATSPERB, PGM5, ARHGAP10, CSRP1, OLIG1, ACAA2, ZNF287, DSG2, MED16, TBC1D8, LOC101929469, SOX4, TMEM232, SERPINA9, KDM3A, TMEM215, HIRIP3,
EEIG1, SPTBN1, PDE10A, JMY, FPGS, RBBP9, CRHR2, PTPN5, PDPK1, KCNA4, CA9, TMEM237, BRME1, METTL4, CHRNA10, TRPM5, MYT1L, PPP1R14A, BMPER, LENG9, STEAP1, GPR17, SEC61A2, PPP1R2, GPR88,
TPRG1, RRAS, MB, SOX8, ERBB4, GABRG1, ESR2, CDK19, RNPEP, SH2D5, AP4M1, GGH, BCCIP, CRYBG3, SEC31B, CCNL1, DNAH12, IPPK, GPC3, SLC31A1, SYNDIG1L, MSX2, DBR1, RNF8, ZNF280C,
METTL9, CD9, MGMT, CNST, CYP4A11, DMC1, RAD9B, KLHL7, CENPH, RARRES2, HNRNPH1, CLIC4, COL6A1, ARL13A, FOXM1, CRLS1, TXNDC16, KCTD11, SKA1, PIERCE2, BCR, SDF2L1, CRYZL1, CRABP1, RALGDS,
STXBP3, TIAL1, GALNT5, AZI2, CDK4, RMDN1, XPA, SYTL4, CCND2, PDGFRA, KLHDC7A, PNP, CLEC14A, GBP4, CTNNA1, LCA5L, FZD5, MSLN, PIAS2, GAD2, DRD2, HDGFL3, DSG4, CDC27, OTOR,
ARTN, RPS6KA5, GPR15, ERLIN1, DNAJC13, CTSA, EPO, COP1, RTKN, THBS3, ACSS1, TRPC4, PROM1, MS4A2, NT5C1B, U2SURP, CLK1, INF2, SAXO4, MYRF, HES5, FREY1, PDS5B, ZDHHC9, KLHL38,
FAM110A, C19orf18, MEIS2, ZNRF1, WFDC2, NLRP12, WDR86, OTOF, MSX1, NUP205, NID2, TMED5, LPAR1, SLC30A2, RDH5, OIT3, LRRC20, ANTXRL, ITGB2, SLCO5A1, FGF14, TCP1, FGD4, OR52B4, GAD1,
CHUK, TMEM131L, ITGAE, ENKUR, CNGA1, KAZN, NIPAL2, GPR22, LRP2, CCDC125, RCN1, SH3RF2, SLC32A1, RRS1, SLC30A5, GPRASP3, MYO1D, GTF3C1, MED28, IAH1

Low expression (404):
LYSET, TMEM9B, EMC9, MATN1, PPP3R2, SLC25A46, ARMCX3, AADAC, LAS1L, EPS8L3, APOA2, UTP3, ACOT9, SLC6A14, WDR25, SPSB2, FGF19, THAP1, SLC17A4, NUP54, DPH6, SZT2, GPATCH2, B3GALNT2, TRMT11,
PRMT7, TOMM40L, HAUS8, COG5, ORAI1, C1QTNF3, ATG7, HEBP2, ZNF420, HSD3B1, DUOXA2, CHST6, MARCHF1, TMEM117, CLN3, DCTD, USP16, SLC38A7, NEUROD1, LEP, INA, ZSWIM3, PIK3AP1, GK5, GFPT2,
TSPEAR, KDM2B, CLOCK, SHQ1, TAT, CDYL2, DNASE1, HACD1, GTF2A2, MRPL18, MRPL32, RNF185, NLRP5, GNPDA1, CNR2, LMO1, WASHC5, PCDHGA2, TAF5L, MEOX1, AARD, GSC2, G6PC1, GRM2, RTN4IP1,
MEPE, HAX1, PLA2G4B, ST8SIA5, C10orf88, SLC38A12, MFSD6, CD34, BCL2A1, CXCR2, C9orf40, RWDD2B, VAV1, RNPS1, RHBG, COX11, WIZ, ASF1A, EIF2B4, ATM, TMEM87A, HSD17B2, PSMC3, RNF19B, RHOH,
ELF2, NOXRED1, PDSS2, PPM1G, SLA, ADAMTS7, GEMIN4, GLS, SMPDL3B, CASP8AP2, TAF1D, PELI3, B3GAT3, CLYBL, NSMCE1, VPS16, ST3GAL3, MED24, P3H1, ARRDC2, PLA2G2C, DNASE1L1, RNF40, POLR3K, RNF222,
GSC, LCTL, EHMT2, IL1R2, HECW1, TANC1, PRMT6, GPR18, NUTF2, ZDHHC16, CSNK2B, DKKL1, BCL7B, SPRR1A, P4HA2, CNGA2, TCEA3, RABL3, MYADM, RXYLT1, MEP1A, NUFIP1, ZG16, CYP27B1, NAA15,
GLYCTK, PRSS12, SLC30A3, IMPA2, NSUN4, IL5, GBA1, REX1BD, AZIN1, ZNF367, OLFM1, CACYBP, CASP9, CPEB1, SAMD3, MYC, SPATA2, PSME3, EMILIN2, CEP20, MCC, FANCG, SLC25A43, TBC1D12, IGSF21,
RHEBL1, UGT2B10, IFNGR2, DENND3, STK4, DRAM1, XKR7, SCN9A, PCDHA12, PLA2G10, GLE1, FOXI1, DEGS2, UCHL5, MRPL47, EFCAB7, PEX14, SIGLEC9, ARHGAP15, GNMT, ALDH1L2, OVGP1, SLC14A2, FHOD3, PRELID3B,
RIPOR3, SRP68, INHBE, CASTOR1, NPNT, B4GALT5, RAG2, CAPN1, ZNF503, TUBGCP4, FOXK2, TMEM128, ATP2C2, TMEM150C, DGKE, SLC5A1, CLINT1, POLH, MRPS2, BET1L, NRN1, ELOC, ZNF697, ACACA, FUNDC1,
PDCD1LG2, RCC1L, SUDS3, AHSG, STYXL2, PAICS, CCDC127, ARMCX5, ZBTB24, BARX2, CRIPTO, ZNF518A, GLUD1, CDK16, ZNF622, SEC23A, CHRD, MCM9, MED8, RTP2, NUAK1, RPS6KB1, IKBKB, TRIM7, DET1,
USP18, PLA1A, SLC20A1, ADCY8, APOC4, MRPL11, MMAA, MTHFD1L, SNX11, PABPC5, CCS, ZBTB48, PLA2G4A, ADGRG6, DNAJA1, SLC27A5, LRRN4CL, SENP5, TMEM139, TRMT6, IDI1, DHRS7C, RAB11FIP5, NR1D1, ALG1,
UBXN2A, FHIT, TESPA1, DNAH14, YTHDF1, AIMP2, ZNF382, ABCA6, LMOD2, USP36, C2orf76, TELO2, KPNA1, NDUFAF1, LYZL4, MAML3, PSMD2, SLC13A3, CCDC71L, LHX5, LMX1A, LRRC57, TAS1R2, CRACR2B, NUP42,
LIAS, PELI2, EFNA3, DEPP1, MOGAT2, LMBR1L, RNASEH2B, CENPQ, CBLN3, MKRN2OS, LYRM1, CYP39A1, PADI1, ITGA7, CDS2, TADA2B, MSH6, FRZB, CYP4F8, ITIH1, NDUFAF2, SMIM1, YEATS4, RARA, B3GALT4,
HDAC10, SUCNR1, CD40, TRMT9B, ERGIC1, EXOSC1, EPB41L5, B3GNT7, XTBD1, KLK3, TAF13, CIP2A, GSTM4, KCNJ3, SPON2, TXNDC15, GCK, APBA1, MTF1, SCN1B, PPM1L, SLC26A6, LRIT1, SH3GL2, GNAT1,
RAB43, SEPTIN3, CD72, UNC119, CHRNA5, ADM, ATL3, TTLL12, KCNE3, DNAJC6, GAS1, GUCY1A2, BTK, ETV6, MRPL43, ARL5B, SLC67A1, KLC2, RIGI, HAPSTR1, USP49, BRSK2, ARHGEF1, CHCHD6, EMG1,
SYT13, SLC4A1, KLHL42, AKT1S1, MMP3, TRAM2, MRPL9, LHX4, CASP14, C11orf86, JAML, GINS4, GYG1, ADCY4, RNF144A, ANGPT2, GLRX, AOX1, CDKN2D, KBTBD2, EML6, LOXL4, ANKRD34A, ARHGAP17, NOP53,
FARSA, SH3BGRL2, DKK4, CLK2
